Organism: Homo sapiens
Source: miEAA, GO Annotations indirect mature

microRNAs (200):
hsa-miR-30c-5p, hsa-miR-1247-3p, hsa-miR-6801-5p, hsa-miR-373-5p, hsa-miR-6785-5p, hsa-miR-340-5p, hsa-miR-3149, hsa-miR-4537, hsa-miR-30c-2-3p, hsa-miR-143-3p, hsa-miR-190a-3p, hsa-miR-30a-5p, hsa-miR-6848-3p, hsa-miR-6885-3p, hsa-miR-1343-3p, hsa-miR-7846-3p, hsa-miR-4455, hsa-miR-383-3p, hsa-miR-506-3p, hsa-miR-335-5p, hsa-miR-3116, hsa-miR-3929, hsa-miR-519e-5p, hsa-miR-6779-5p, hsa-miR-5587-5p,
hsa-miR-146a-5p, hsa-miR-608, hsa-miR-30c-1-3p, hsa-miR-5692a, hsa-miR-6791-3p, hsa-miR-3913-5p, hsa-miR-6812-5p, hsa-miR-5011-5p, hsa-miR-6874-5p, hsa-miR-6747-3p, hsa-miR-1277-5p, hsa-miR-3155a, hsa-miR-4327, hsa-miR-574-5p, hsa-miR-1229-5p, hsa-miR-6780a-5p, hsa-miR-30b-3p, hsa-miR-511-3p, hsa-miR-149-3p, hsa-miR-30e-5p, hsa-miR-664a-5p, hsa-miR-584-5p, hsa-miR-4775, hsa-miR-3183, hsa-miR-6852-5p,
hsa-miR-450a-1-3p, hsa-miR-6768-3p, hsa-miR-6747-5p, hsa-miR-6513-5p, hsa-miR-484, hsa-miR-548aj-5p, hsa-miR-6807-5p, hsa-miR-6819-5p, hsa-miR-1976, hsa-miR-1271-3p, hsa-miR-6843-3p, hsa-miR-6788-5p, hsa-miR-155-5p, hsa-miR-550a-3-5p, hsa-miR-660-3p, hsa-miR-548g-5p, hsa-miR-5695, hsa-miR-548f-5p, hsa-miR-4723-3p, hsa-miR-197-5p, hsa-miR-135a-5p, hsa-miR-7106-5p, hsa-miR-371b-5p, hsa-miR-6769b-3p, hsa-miR-1228-5p,
hsa-miR-6891-3p, hsa-miR-4287, hsa-miR-26b-5p, hsa-miR-410-3p, hsa-miR-4478, hsa-miR-96-5p, hsa-miR-6808-5p, hsa-miR-4781-3p, hsa-miR-335-3p, hsa-miR-379-3p, hsa-miR-138-5p, hsa-miR-30b-5p, hsa-miR-4651, hsa-miR-6134, hsa-miR-3689a-3p, hsa-miR-124-3p, hsa-miR-6737-5p, hsa-miR-515-5p, hsa-miR-940, hsa-miR-5093, hsa-miR-1273h-5p, hsa-miR-3689c, hsa-miR-6883-5p, hsa-miR-548x-5p, hsa-miR-4495,
hsa-miR-590-3p, hsa-miR-661, hsa-miR-3688-3p, hsa-miR-4735-5p, hsa-miR-887-5p, hsa-miR-944, hsa-miR-375-3p, hsa-miR-625-3p, hsa-miR-548aw, hsa-miR-200c-3p, hsa-miR-4662a-5p, hsa-miR-200b-3p, hsa-miR-3689d, hsa-miR-3132, hsa-miR-6783-3p, hsa-miR-4701-5p, hsa-miR-371a-5p, hsa-miR-433-5p, hsa-miR-6880-5p, hsa-miR-4722-3p, hsa-miR-1228-3p, hsa-miR-7160-5p, hsa-miR-4722-5p, hsa-miR-142-3p, hsa-miR-6727-3p,
hsa-miR-320a-3p, hsa-miR-30d-5p, hsa-miR-15a-5p, hsa-miR-5007-3p, hsa-miR-3122, hsa-miR-584-3p, hsa-miR-550a-5p, hsa-miR-4708-5p, hsa-miR-616-5p, hsa-miR-6893-5p, hsa-miR-372-5p, hsa-miR-1827, hsa-miR-6516-5p, hsa-miR-543, hsa-miR-6765-3p, hsa-miR-541-5p, hsa-miR-3155b, hsa-miR-411-3p, hsa-miR-148b-3p, hsa-miR-6867-5p, hsa-miR-6799-5p, hsa-miR-1468-3p, hsa-miR-6851-5p, hsa-miR-6746-5p, hsa-miR-6499-3p,
hsa-miR-7977, hsa-miR-3663-5p, hsa-miR-3689b-3p, hsa-miR-4753-5p, hsa-miR-126-3p, hsa-miR-483-3p, hsa-miR-6507-5p, hsa-miR-6742-3p, hsa-miR-4685-3p, hsa-miR-24-3p, hsa-miR-6072, hsa-miR-342-5p, hsa-miR-4683, hsa-miR-1292-3p, hsa-miR-101-3p, hsa-miR-6884-5p, hsa-miR-4789-5p, hsa-miR-455-3p, hsa-miR-380-3p, hsa-miR-6840-3p, hsa-miR-939-3p, hsa-miR-5186, hsa-miR-6771-5p, hsa-miR-203a-3p, hsa-miR-6088,
hsa-miR-139-5p, hsa-miR-7111-3p, hsa-miR-4649-3p, hsa-miR-4794, hsa-miR-300, hsa-miR-5571-5p, hsa-miR-6861-5p, hsa-miR-4633-3p, hsa-miR-145-5p, hsa-miR-4728-5p, hsa-miR-144-5p, hsa-miR-5089-3p, hsa-miR-34a-5p, hsa-miR-6500-5p, hsa-miR-6131, hsa-miR-4664-5p, hsa-miR-6829-3p, hsa-miR-148a-3p, hsa-miR-665, hsa-miR-8070, hsa-miR-6890-5p, hsa-miR-4770, hsa-miR-519d-5p, hsa-miR-182-5p, hsa-miR-485-5p

microRNA set: blood vessel diameter maintenance (GO:0097746)
